Organism: Mus musculus
Source: miEAA, GO Annotations indirect mature

microRNAs (1):
mmu-miR-1943-5p

microRNA set: striated muscle dense body (GO:0055120)
